Kinase: PTK2B (protein tyrosine kinase 2 beta)
Species: Homo sapiens
Database: KEA3, mentha library
Content: binding partners from mentha

Interacting proteins (67):
- ALG2 (ALG2 alpha-1,3/1,6-mannosyltransferase)
- ASAP2 (ArfGAP with SH3 domain, ankyrin repeat and PH domain 2)
- BCAR1 (BCAR1 scaffold protein, Cas family member)
- CBL (Cbl proto-oncogene)
- CBLB (Cbl proto-oncogene B)
- DLG3 (discs large MAGUK scaffold protein 3)
- DLG4 (discs large MAGUK scaffold protein 4)
- DNM1 (dynamin 1)
- EGFR (epidermal growth factor receptor)
- ERBB2 (erb-b2 receptor tyrosine kinase 2)
- ERBB3 (erb-b2 receptor tyrosine kinase 3)
- EWSR1 (EWS RNA binding protein 1)
- FYN (FYN proto-oncogene, Src family tyrosine kinase)
- GIT1 (GIT ArfGAP 1)
- GNA13 (G protein subunit alpha 13)
- GP1BB (glycoprotein Ib platelet subunit beta)
- GP6 (glycoprotein VI platelet)
- GRB2 (growth factor receptor bound protein 2)
- GRIN2A (glutamate ionotropic receptor NMDA type subunit 2A)
- GSN (gelsolin)
- HSP90AA1 (heat shock protein 90 alpha family class A member 1)
- HSP90AB1 (heat shock protein 90 alpha family class B member 1)
- IL7R (interleukin 7 receptor)
- ITGB2 (integrin subunit beta 2)
- ITGB3 (integrin subunit beta 3)
- JAK1 (Janus kinase 1)
- JAK2 (Janus kinase 2)
- JAK3 (Janus kinase 3)
- KCNA2 (potassium voltage-gated channel subfamily A member 2)
- LCK (LCK proto-oncogene, Src family tyrosine kinase)
- LPXN (leupaxin)
- LYN (LYN proto-oncogene, Src family tyrosine kinase)
- MAP3K4 (mitogen-activated protein kinase kinase kinase 4)
- MAPT (microtubule associated protein tau)
- MATK (megakaryocyte-associated tyrosine kinase)
- MBD2 (methyl-CpG binding domain protein 2)
- NEDD4 (NEDD4 E3 ubiquitin protein ligase)
- NEDD4L (NEDD4 like E3 ubiquitin protein ligase)
- NEDD9 (neural precursor cell expressed, developmentally down-regulated 9)
- NPHP1 (nephrocystin 1)
- PDCD6IP (programmed cell death 6 interacting protein)
- PITPNM1 (phosphatidylinositol transfer protein membrane associated 1)
- PITPNM2 (phosphatidylinositol transfer protein membrane associated 2)
- PITPNM3 (PITPNM family member 3)
- PPP2R2B (protein phosphatase 2 regulatory subunit Bbeta)
- PRKCD (protein kinase C delta)
- PTEN (phosphatase and tensin homolog)
- PTK2B (protein tyrosine kinase 2 beta)
- PTPN11 (protein tyrosine phosphatase non-receptor type 11)
- PTPN12 (protein tyrosine phosphatase non-receptor type 12)
- PTPN6 (protein tyrosine phosphatase non-receptor type 6)
- PXN (paxillin)
- RASA1 (RAS p21 protein activator 1)
- RB1CC1 (RB1 inducible coiled-coil 1)
- RHOU (ras homolog family member U)
- SH3KBP1 (SH3 domain containing kinase binding protein 1)
- SKAP2 (src kinase associated phosphoprotein 2)
- SLC2A1 (solute carrier family 2 member 1)
- SOCS2 (suppressor of cytokine signaling 2)
- SOCS3 (suppressor of cytokine signaling 3)
- SORBS2 (sorbin and SH3 domain containing 2)
- SRC (SRC proto-oncogene, non-receptor tyrosine kinase)
- SYK (spleen associated tyrosine kinase)
- TGFB1I1 (transforming growth factor beta 1 induced transcript 1)
- TLN1 (talin 1)
- TRAF4 (TNF receptor associated factor 4)
- VAV1 (vav guanine nucleotide exchange factor 1)
